platelet formation
Xenopus tropicalis, Gene Ontology annotations

The process in which platelets bud from long processes extended by megakaryocytes.

Identifier: GO:0030220
Synonyms: platelet extrusion
Parent terms: is a myeloid cell differentiation; is a anatomical structure formation involved in morphogenesis; part of platelet morphogenesis
Aspect: biological process
Evidence codes: IBA biological aspect of ancestor

Genes annotated directly (2):
- nbeal2 (neurobeachin like 2): involved in, IBA
- mpl (MPL proto-oncogene, thrombopoietin receptor): involved in, IBA
